Organism: Homo sapiens
Source: Enrichr library Rummagene signatures
Set type: gene sets mined from supplementary tables of open-access papers
Resource: https://rummagene.com/

Labelled down (488):
AADAC, AASDHPPT, ABCA5, ABCA6, ABCD3, ABCE1, ACAA2, ACADM, ACADSB, ACAT1, ACAT2, ACBD5, ACOT13, ACSM3, ACSS3, ADH1A, ADH1B, ADH1C, ADH5, ADHFE1, ADK, AGL, AGMO, AHCY, AIG1,
AK3, AK6, AKAP11, AKR1C1, AKR1C2, AKR1C3, AKR1C4, ALCAM, ALDH9A1, ANGPTL3, ANKRD46, AP2B1, AP3M1, APC, APOL6, AQP9, AQR, ARF4, ARHGAP12, ARHGAP5, ASPN, ATAD1, ATL2, ATP5F1C, ATP5F1E,
ATP5F1EP2, ATP5MK, ATP5PB, ATP5PD, ATP5PO, ATP6AP2, ATP6V1A, ATP6V1C1, ATPSCKMT, AURKB, BAAT, BROX, BUB1B, BUB3, CA14, CAND1, CASP3, CBR4, CCNG1, CCT2, CCT4, CCT8, CD164, CDK7, CDKN3,
CEP76, CEPT1, CERS6, CFHR1, CFHR2, CFL2, CHM, CLDN12, CLDN2, CNIH1, COPB1, COPB2, COPS2, COPS4, COQ10B, COX7A2, COX7A2P2, COX7B, COXFA4, CPNE3, CPT2, CRYZ, CSDE1, CSE1L, CSNK1G3,
CSTA, CUL2, CUL4B, CXCL9, CYP2J2, CYP39A1, DARS2, DCPH1, DDX50, DDX6, DDX60, DERL2, DIS3, DLD, DNAJB9, DNAJC15, DPP4, DPY30, DSTN, ECI2, EEF1A1, EEF1A1P5, EEF2, EHHADH, EIF2A,
EIF2S1, EIF2S3, EIF2S3B, EIF3E, EIF3H, EIF3L, EIF3M, EIF4A2, ELMOD2, ELOVL2, ELOVL5, ENPP4, ENTPD5, EPRS1, ERP44, ESD, ETFDH, ETFRF1, EXOC6, F13B, F3, FASTKD2, FBXO28, FCHO2, FH,
FLRT3, FMO3, FMO4, G2E3, G3BP2, GAPDH, GDI2, GGH, GHR, GLO1, GNPAT, GOLT1B, GPR34, GTPBP10, GYS2, GZMK, H4C1, H4C11, H4C12, H4C13, H4C14, H4C15, H4C16, H4C2, H4C3,
H4C4, H4C5, H4C6, H4C8, H4C9, HACD2, HIBCH, HNMT, HNRNPH2, HPGD, HSD17B11, HSD17B12, HSDL2, HSP90AB1, HSP90AB3P, HSPA13, HSPA8, HSPH1, IDH1, IFIT1, IFIT1B, IPO7, ITCH, ITPRID2, JMJD1C,
KGD4, KIF14, KLHL24, KLHL28, KLHL9, KMO, KPNA3, KRCC1, KYAT3, KYNU, LACTB2, LAMP2, LANCL1, LAP3, LARP4, LDHB, LEPROT, LGALS8, LIN7C, LIPC, LMAN1, LMBRD2, LMO7, LPP, LRPPRC,
LTA4H, LUM, LYPLA1, LYPLAL1, LZTFL1, MANEA, MAOA, MBL2, MBNL3, MCTS1, MED21, MET, METTL14, MFAP3, MGST2, MINPP1, MKLN1, MMADHC, MRPL1, MRPL13, MRPL47, MRPL50, MRPS22, MRPS27, MRPS33,
MRPS35, MSMO1, MTERF4, MTREX, MTTP, NAA50, NACA, NAP1L1, NCOA4, NDUFA12, NIPSNAP3A, NIPSNAP3B, NMD3, NNT, NSA2, NUDT12, NUDT21, NUFIP2, NUP107, NUP54, ODR4, OGT, OLA1, OMA1, ORM1,
ORM2, OSTC, OTC, OXR1, P4HA1, PABPC1, PABPC3, PANK3, PDCD10, PEX1, PEX3, PFDN4, PFDN5, PGM3, PHF3, PHKB, PIGK, PJA2, PLRG1, PLS1, PLS3, PMPCB, PON1, PPA2, PPARA,
PPIP5K2, PRDX3, PREPL, PRIM1, PRKAA1, PRLR, PSMA3, PSMA5, PSMB1, PTER, PUS3, PWP1, RABGGTB, RACK1, RAD21, RANBP6, RB1, RBIS, RFC1, RFC3, RICTOR, RIDA, RIF1, RINT1, RNF128,
RO60, RORA, RP2, RPF2, RPL11, RPL18, RPL19, RPL22L1, RPL23, RPL26, RPL26L1, RPL27, RPL27A, RPL30, RPL31, RPL32, RPL35A, RPL37, RPL37A, RPL37AP8, RPL4, RPL5, RPL6, RPLP0, RPLP0P6,
RPS11, RPS13, RPS17, RPS18, RPS19, RPS21, RPS23, RPS24, RPS25, RPS27L, RPS4X, RPS6, RPS6KA3, RPS9, RRM1, SC5D, SCFD1, SEC22A, SEC24A, SEC61G, SELENOF, SELENOI, SEPSECS, SERPINA7, SF3B6,
SKA2, SKIC3, SLC10A1, SLC11A2, SLC16A7, SLC17A1, SLC25A13, SLC25A3, SLC25A5, SLC30A7, SLC35D1, SLC38A2, SLC38A4, SLC38A9, SLC40A1, SLC41A2, SLCO1B1, SLCO1B3, SLCO1B7, SMIM26, SMLR1, SNRPB2, SNRPD2, SPP2, SPTLC3,
SRBD1, SSBP1, SSR3, STAG2, STARD4, STEAP1, STEAP1B, STEAP2, SUCLA2, SUCLG2, SYPL1, TAF9B, TBC1D23, TBC1D8B, TCAIM, TCP1, TDO2, TFB2M, TIPRL, TLCD4, TMED5, TMED7, TMED7-TICAM2, TMEM106B, TMEM123,
TMEM126A, TMEM161B, TMEM209, TMEM33, TMEM47, TMEM97, TMTC3, TNPO1, TOM1L1, TOMM70, TOP2A, TPP2, TPT1, TPT1P8, TRAM1, TRAPPC13, TRIM23, TRMT10A, TSEN15, TSPAN8, TTPA, TWF1, TXN, TXNDC9, TXNL1,
UAP1, UBA6, UFL1, UGP2, UGT1A1, UGT1A10, UGT1A7, UGT1A8, UGT1A9, UGT2A3, UGT2B10, UGT2B11, UGT2B15, UGT2B17, UGT2B28, UGT2B4, UGT2B7, UQCRB, UQCRC2, USO1, VIRMA, VNN1, VPS13A, VPS13C, VPS26A,
VPS35, VTA1, WASHC4, WDR75, XPO4, XRN1, YIPF5, YTHDF3, ZFYVE16, ZNF148, ZNF24, ZNF280D, ZWILCH

Gene set: PMC6592166-thnov09p4141s4.xlsx-LC508 Down 457 sigGenes log2TE-geneSymbol
Study: PMC6592166
